# TBPL2 (TATA-box binding protein like 2)

Organism: Homo sapiens
Source: ChEA3 tissue library, skin
Content: genes co-expressed with the factor in samples of this tissue

Co-expressed genes (300):
PGAM1P2 RP11-214N15.5 COX5BP1 RPS15AP9 RP11-28P17.3 HMGA1P6 RP11-305L7.5 RP11-313E4.1 RP11-166J22.1 CYCSP48 GAPDHP44 RP11-272G22.2 AC006445.6 CDV3P1 POTEKP RPSAP28 PGK1P2 RP11-126D17.1 RP11-538P18.1 RPL36AP6 RPL34P33 KRT8P5 RP11-229A12.2 RPL7P5 RP11-388B24.4
CTB-85P21.1 RP11-147K6.2 RP11-467N20.7 CNN2P10 GPR50 CTD-2313D3.1 AC099535.4 RP11-204K16.1 RP11-44N17.1 SAR1AP1 GJA6P GAPDHP29 RP11-543E8.2 RPS23P7 RPSAP11 CTC-260E6.2 RP4-803A2.1 EEF1A1P7 FTH1P5 RP11-1029M24.1 RPS4XP21 GAPDHP63 FAM8A3P EEF1A1P24 POTEJ
AC114755.4 RP11-571E6.1 RP11-759L5.2 ACTR3P3 RP11-543B16.2 PRKAR1AP1 TUBB8P6 PKMP4 AC092573.2 EEF1A1P15 RP11-104D3.2 RP11-343B5.1 RPL4P4 GNAI2P1 EEF1A1P17 PTP4A1P2 RPS7P6 NUS1P4 RPL17P51 RP11-8J9.5 AC068137.13 TUBB4BP7 PKMP2 AHCYP5 EEF1A1P10
BRWD1P1 AC004854.5 RPS8P6 DPP3P1 RP11-536C10.11 BTF3P9 DPP3P2 PPP1R14BP2 RANP8 ASS1P6 RP11-30K9.7 MYL6P2 ZCCHC12 EEF1B2P2 CCT4P1 RP11-296A18.5 RP11-307I14.2 EIF4A1P6 FCF1P6 PHB1P10 RP11-516A11.1 TCEA1P3 H3P38 CTC-448F2.3 VDAC2P2
HPRT1P2 B3GNT2P1 RP11-560G2.2 PAICSP2 MEMO1P3 RP11-451J24.1 RP11-553L6.3 PKLR SHC1P1 ALDOAP1 RP4-580O19.2 SERPINH1P1 AC009413.2 VDAC1P3 RP11-369G6.2 UBE2WP1 UBBP1 RPS4XP17 AGTR2 THAP12P6 SUMO1P1 CHTF8P1 RPS15AP25 RP11-215P8.1 AHCYP7
BLOC1S2P1 CDC42P6 CYCSP33 PEBP1P2 EIF1P4 VTA1P2 RP11-524L6.2 EEF1A1P16 RP11-672L10.5 RP3-486I3.4 AC113404.1 RPS4XP10 LA16C-60G3.7 ACTG1P17 CTD-2122P11.1 RPL4P3 RP11-286H14.4 CTD-2350C19.5 RP11-452K20.1 AF131215.1 VDAC1P10 TUBB1P1 DNM1P33 PSMD8P1 RP11-138H8.4
HMGA1P8 RPL10P1 PRR13P4 WDR82P2 RP11-77P16.1 AC111200.7 SLC25A5P5 TCP10L2 RPL17P20 CTD-2538A21.1 AC108039.1 AK4P6 TBCAP1 RP11-446E9.1 RP11-416L21.2 AC079112.1 RP1-22N22.1 SDC4P EIF4A1P10 PDIA3P1 ARHGAP42P1 RIOK3P1 PPIAP22 TUBAP2 CTB-52I2.4
BTF3P7 RP11-51O6.1 DNAJA1P5 SPANXN3 RPL10L ACTN4P1 ATP5F1AP7 RPLP0P6 RP11-30M20.1 CYCSP1 RPSAP31 SNX18P14 RPS3AP22 PKMP1 ATP5MC2P1 FAF2P1 HSPA1L HNRNPA3P2 ENTR1P2 RPL7P11 PRPF38AP1 TUBB8 CDC42P5 RP3-510O8.3 KLHL4
RRM2P3 RPL12P21 RP11-7D5.2 HSPE1P9 B3GAT3P1 RANP4 AC006539.2 BET1P1 CFL1P4 DDX6P1 C1DP2 TECRP2 FXYD6P1 UBBP4 RPS19P1 RP11-123M21.2 UBE2Q2P9 COX6CP16 PGK1 HNRNPKP1 RANP6 CSNK1A1L DAZAP2P1 RP11-411B10.8 RP11-638O6.1
RPS4XP16 RP11-411B10.5 RP11-615I2.3 RNF126P1 HPRT1P3 EEF1A1P12 CLIC1P1 PFN1P10 RAP1AP AP000593.5 RP11-440K22.1 CHRNA1 ESRRAP1 CTC-512J14.7 SUCLA2P3 EEF1A1P5 AC000077.2 TUBB8P9 TUBBP8 MSNP1 HSP90B2P RNF19BPY RPL39P5 SEPHS2P1 AC104651.2
RP11-813P10.2 H3-5 RP11-30P6.1 PRDM13 PPP1R2P6 NAP1L1P3 PFN1P1 ATP5F1BP1 BTF3L4P3 NPM1P50 ACTBP2 NDUFB9P2 VDAC1P5 NECAP1P1 NPM1P46 HNRNPA1P63 RAD23BP2 ESX1 CA8 VDAC1P2 RP11-344H11.5 RPL24P4 PRMT1P1 HOXD13 RP11-697N18.1
ZFYVE9P1 KCNK9 EIF1P7 AC009506.2 RP6-204F4.2 ANP32AP1 AHCYP2 HNRNPKP3 GALNT13 IPPKP1 PFN1P11 PSMA6P1 LDHAP7 ATP6V1E1P1 RP3-417G15.1 WWP1P1 AD000091.3 ME2P1 AC017079.3 CYP4F9P NPM1P43 CAP1P2 ENO1 TMED10P1 CHCHD3P1
